D-glucose transmembrane transporter activity
Xenopus laevis, Gene Ontology annotations

Enables the transfer of the D-enantiomer of the hexose monosaccharide glucose from one side of a membrane to the other.

Identifier: GO:0055056
Parent terms: is a hexose transmembrane transporter activity
Child terms with annotated genes: D-glucose:proton symporter activity (1); D-glucose:sodium symporter activity (1)
Aspect: molecular function
Evidence codes: IEA electronic annotation

Genes annotated directly: enables, IEA (9):
fdft1.L fdft1.S slc2a11.L slc2a2.L slc2a2.S slc2a4.L slc2a9.L slc2a9l.L slc2a9l.S

Further genes annotated to more specific terms (2):
slc45a1.L, slc60a2.S
